Organism: Mus musculus
Source: Mouse Genome Informatics, Mammalian Phenotype annotations of single-gene genotypes

Genes whose perturbation gives this phenotype (20):
- Nhlrc1 (NHL repeat containing 1): Nhlrc1<tm1(KOMP)Vlcg>/Nhlrc1<tm1(KOMP)Vlcg> PMID:21882344
- Ctsd (cathepsin D): Ctsd<m1J>/Ctsd<m1J>
- Inpp4a (inositol polyphosphate-4-phosphatase, type I): Inpp4a<wbl>/Inpp4a<wbl> PMID:11683991
- Folh1 (folate hydrolase 1): Folh1<tm2Nle>/Folh1<tm2Nle> PMID:25872793
- Prkn (parkin RBR E3 ubiquitin protein ligase): Prkn<tm1Roo>/Prkn<tm1Roo> PMID:17623040
- Stambp (STAM binding protein): Stambp<tm1Sug>/Stambp<tm1Sug> PMID:11713295
- Clcn7 (chloride channel, voltage-sensitive 7): Clcn7<tm4.1Tjj>/Clcn7<+> PMID:20430974; Clcn7<tm5.1Tjj>/Clcn7<tm5.1Tjj> PMID:24820037
- Slc12a6 (solute carrier family 12, member 6): Slc12a6<tm1Tjj>/Slc12a6<tm1Tjj> PMID:14532115
- Fshr (follicle stimulating hormone receptor): Fshr<tm1Saco>/Fshr<+> PMID:14502087
- Epm2a (epilepsy, progressive myoclonic epilepsy, type 2 gene alpha): Epm2a<tm1Kzy>/Epm2a<tm1Kzy> PMID:12019206
- Bmi1 (Bmi1 proto-oncogene, polycomb ring finger): Bmi1<tm1Brn>/Bmi1<tm1Brn> PMID:7926765
- Pycr2 (pyrroline-5-carboxylate reductase family, member 2): Pycr2<tm1.1Brre>/Pycr2<tm1.1Brre> PMID:32330411
- Clcn3 (chloride channel, voltage-sensitive 3): Clcn3<tm1Lamb>/Clcn3<tm1Lamb> PMID:12470859; Clcn3<tm1Tjj>/Clcn3<tm1Tjj> PMID:11182090
- Hpca (hippocalcin): Hpca<tm1Toho>/Hpca<tm1Toho> PMID:15607944
- Abcb1a (ATP-binding cassette, sub-family B member 1A): Abcb1a<mds>/Abcb1a<mds> PMID:11003697
- Il33 (interleukin 33): Il33<tm1(KOMP)Vlcg>/Il33<tm1(KOMP)Vlcg> PMID:28675392
- Gria2 (glutamate receptor, ionotropic, AMPA2 (alpha 2)): Gria2<tm1Rsp>/Gria2<+> PMID:7502080
- Cav1 (caveolin 1, caveolae protein): Cav1<tm1Mls>/Cav1<tm1Mls> PMID:21203469
- Mrpl3 (mitochondrial ribosomal protein L3): Mrpl3<dcr>/Mrpl3<dcr> PMID:32341096
- Ppt1 (palmitoyl-protein thioesterase 1): Ppt1<tm1Hof>/Ppt1<tm1Hof> PMID:11717424; Ppt1<tm1Hof>/Ppt1<tm1Hof> PMID:22031903

Phenotype: hippocampal neuron degeneration
a retrogressive impairment of function or destruction of the neuronal cells in the hippocampus
Identifier: MP:0000811
Synonyms: degenerating hippocampal neurons
Parent terms: is a neuron degeneration; is a abnormal hippocampus neuron morphology
